Organism: Homo sapiens
Source: miEAA, NPInter mature

microRNAs (9):
- hsa-miR-1206
- hsa-miR-155-3p
- hsa-miR-196b-3p
- hsa-miR-23a-3p
- hsa-miR-23b-3p
- hsa-miR-4292
- hsa-miR-4303
- hsa-miR-556-3p
- hsa-miR-637

microRNA set: RHOJ
